lymphangioma
Rattus norvegicus, Alliance of Genome Resources disease annotations

A benign vascular tumor that is composed of dilated lymphatic channels.

Identifier: DOID:1475
Synonyms: benign lymphangioma; Cavernous Lymphangioma; cavernous lymphangiomas; congenital lymphangioma; Lymphangioendothelioma; Lymphangioendotheliomas
Parent terms: is a benign vascular tumor; is a Lymphatic Vessel Tumors
Child terms with annotated genes: colonic benign neoplasm (7)
Evidence codes: IEA electronic annotation

Associated genes (2):
- Flt4 (Fms related receptor tyrosine kinase 4): marker via orthology, IEA based on FLT4 (Hsa)
- Kdr (kinase insert domain receptor): marker via orthology, IEA based on KDR (Hsa)

Further genes annotated to more specific terms (7):
Ccnd1, Rac1, Ccnd2, Tet2, Chka, Rbp4, Axin2
